Organism: Mus musculus
Source: MSigDB 2026.2.Mm, Mammalian Phenotype Ontology

Members (14):
Ak7, Cby1, Cfap206, Cfap54, Crb3, Dpcd, Gas2l2, Kif27, Lrrc56, Muc5b, Nme5, Odad4, Spag17, Zmynd10

Gene list: MP_IMPAIRED_MUCOCILIARY_CLEARANCE
reduced ability to remove mucus and other foreign particles and microorganisms from the lungs by directed ciliary movement and secretory activity of the tracheobronchial submucosal glands
Exact source: MP:0010752
